# carboxylic acid biosynthetic process

Organism: Gallus gallus
Source: Gene Ontology annotations
Aspect: biological process
Evidence codes: IEA electronic annotation

The chemical reactions and pathways resulting in the formation of carboxylic acids, any organic acid containing one or more carboxyl (-COOH) groups.

Genes annotated directly (1):
- MTHFD1L (methylenetetrahydrofolate dehydrogenase (NADP+ dependent) 1 like): involved in, IEA

Further genes annotated to more specific terms (132):
- A0A8V0Z3J2
- A0A8V1A6N8
- ABCD2 (ATP binding cassette subfamily D member 2)
- ABHD1 (abhydrolase domain containing 1)
- ABHD2 (abhydrolase domain containing 2)
- ABHD3 (abhydrolase domain containing 3)
- ACACA (acetyl-CoA carboxylase alpha)
- ACACB (acetyl-CoA carboxylase beta)
- ACKR2 (atypical chemokine receptor 2)
- ACLY (ATP citrate lyase)
- ACOT7 (acyl-CoA thioesterase 7)
- ACOT8 (acyl-CoA thioesterase 8)
- ACOX2 (acyl-CoA oxidase 2)
- ACSBG1 (acyl-CoA synthetase bubblegum family member 1)
- ACSF3 (acyl-CoA synthetase family member 3)
- ACSL4 (acyl-CoA synthetase long chain family member 4)
- ACSM3 (acyl-CoA synthetase medium-chain family member 3)
- ACSM4 (acyl-CoA synthetase medium-chain family member 4)
- ACSM5 (acyl-CoA synthetase medium-chain family member 5)
- AGXT (alanine-glyoxylate aminotransferase)
- AGXT2 (alanine--glyoxylate aminotransferase 2)
- AKR1D1 (aldo-keto reductase family 1 member D1)
- ALDH18A1 (aldehyde dehydrogenase 18 family member A1)
- ALDH1A1 (aldehyde dehydrogenase 1 family member A1)
- ALDH1A2 (aldehyde dehydrogenase 1 family member A2)
- ALDH1A3 (aldehyde dehydrogenase 1 family member A3)
- ALOX5 (arachidonate 5-lipoxygenase)
- ASL (argininosuccinate lyase)
- ASL1 (argininosuccinate lyase 1)
- ASNS (asparagine synthetase (glutamine-hydrolyzing))
- ASPA (aspartoacylase)
- ASS1 (argininosuccinate synthase 1)
- BHMT2 (betaine--homocysteine S-methyltransferase 2)
- CARNS1 (carnosine synthase 1)
- CBS (cystathionine beta-synthase)
- CD74 (CD74 molecule)
- CTH (cystathionine gamma-lyase)
- CYLY (cysteine lyase)
- CYP27A1 (cytochrome P450 family 27 subfamily A member 1)
- CYP39A1 (cytochrome P450 family 39 subfamily A member 1)
- CYP7A1 (cytochrome P450 family 7 subfamily A member 1)
- CYP7B1 (cytochrome P450 family 7 subfamily B member 1)
- DAGLB (diacylglycerol lipase beta)
- DECR2 (2,4-dienoyl-CoA reductase 2, peroxisomal)
- DHRS3 (dehydrogenase/reductase 3)
- EHHADH (enoyl-CoA hydratase and 3-hydroxyacyl CoA dehydrogenase)
- ELOVL2 (ELOVL fatty acid elongase 2)
- ELOVL4 (ELOVL fatty acid elongase 4)
- ELOVL5 (ELOVL fatty acid elongase 5)
- ELOVL6 (ELOVL fatty acid elongase 6)
- ELOVL7 (ELOVL fatty acid elongase 7)
- FASN (fatty acid synthase)
- FOLH1 (folate hydrolase 1)
- GAD1 (glutamate decarboxylase 1)
- GAD2 (glutamate decarboxylase 2)
- GAMT (guanidinoacetate N-methyltransferase)
- GATM (glycine amidinotransferase)
- GGT5 (gamma-glutamyltransferase 5)
- GLS2 (glutaminase 2)
- GLUL (glutamate-ammonia ligase)
- GOT1 (glutamic-oxaloacetic transaminase 1)
- GOT2 (glutamic-oxaloacetic transaminase 2)
- GPT2 (glutamic--pyruvic transaminase 2)
- GSL (glutamine synthetase-like)
- GSTM2 (glutathione S-transferase mu 2 (muscle))
- HAAO (3-hydroxyanthranilate 3,4-dioxygenase)
- HACD1 (3-hydroxyacyl-CoA dehydratase 1)
- HACD2 (3-hydroxyacyl-CoA dehydratase 2)
- HACD3 (3-hydroxyacyl-CoA dehydratase 3)
- HACD4 (3-hydroxyacyl-CoA dehydratase 4)
- HAGH (hydroxyacylglutathione hydrolase)
- HOGA1 (4-hydroxy-2-oxoglutarate aldolase 1)
- HSD17B12 (hydroxysteroid (17-beta) dehydrogenase 12)
- HSDL1 (hydroxysteroid dehydrogenase like 1)
- KMO (kynurenine 3-monooxygenase)
- KYNU (kynureninase)
- LIAS (lipoic acid synthetase)
- LIPC (lipase C, hepatic type)
- LIPG (lipase G, endothelial type)
- LOC101747660 (uncharacterized LOC101747660)
- LOC121106449 (dehydrogenase/reductase SDR family member 9-like)
- LOC121106941 (estradiol 17-beta-dehydrogenase 8-like)
- LOC121106957 (estradiol 17-beta-dehydrogenase 8-like)
- LOC420486 (mycocerosic acid synthase-like)
- LOC424491
- LOC770996 (L-gulonolactone oxidase-like)
- LOC771362 (pancreatic triacylglycerol lipase-like)
- LPL (lipoprotein lipase)
- LTA4H (leukotriene A4 hydrolase)
- LTC4S (leukotriene C4 synthase)
- MCAT (malonyl-CoA-acyl carrier protein transacylase)
- ME3 (malic enzyme 3)
- MGST2 (microsomal glutathione S-transferase 2)
- MGST3 (microsomal glutathione S-transferase 3)
- MIF (macrophage migration inhibitory factor)
- MLYCD (malonyl-CoA decarboxylase)
- MTHFD1 (methylenetetrahydrofolate dehydrogenase, cyclohydrolase and formyltetrahydrofolate synthetase 1)
- MTR (5-methyltetrahydrofolate-homocysteine methyltransferase)
- MTRR (5-methyltetrahydrofolate-homocysteine methyltransferase reductase)
- NANP (N-acetylneuraminic acid phosphatase)
- NDUFAB1 (NADH:ubiquinone oxidoreductase subunit AB1)
- OLAH (oleoyl-ACP hydrolase)
- OTC (ornithine carbamoyltransferase)
- OXSM (3-oxoacyl-ACP synthase, mitochondrial)
- PAH (phenylalanine hydroxylase)
- PARK7 (Parkinsonism associated deglycase)
- PHGDH (phosphoglycerate dehydrogenase)
- PLA2G10 (phospholipase A2 group X)
- PLA2G4A (phospholipase A2 group IVA)
- PNLIPRP1 (pancreatic lipase related protein 1)
- PNLIPRP3 (pancreatic lipase related protein 3)
- PSAT1 (phosphoserine aminotransferase 1)
- PSPH (phosphoserine phosphatase)
- PTGES2 (prostaglandin E synthase 2)
- PTGES3 (prostaglandin E synthase 3)
- PTGS1 (prostaglandin-endoperoxide synthase 1 (prostaglandin G/H synthase and cyclooxygenase))
- PTGS2 (prostaglandin-endoperoxide synthase 2)
- PYCR1 (pyrroline-5-carboxylate reductase 1)
- PYCR3 (pyrroline-5-carboxylate reductase 3)
- RGN (regucalcin)
- SCD (stearoyl-CoA desaturase)
- SCD5 (stearoyl-CoA desaturase 5)
- SCP2 (sterol carrier protein 2)
- SEPHS1 (selenophosphate synthetase 1)
- SEPHS3 (selenophosphate synthetase 3)
- SHMT1 (serine hydroxymethyltransferase 1)
- SLC27A2 (solute carrier family 27 member 2)
- SRR (serine racemase)
- TBXAS1 (thromboxane A synthase 1)
- UGDH (UDP-glucose 6-dehydrogenase)
- UPB1 (beta-ureidopropionase 1)
- UROS (uroporphyrinogen III synthase)

Identifier: GO:0046394
Synonyms: carboxylic acid anabolism; carboxylic acid biosynthesis; carboxylic acid formation; carboxylic acid synthesis
Parent terms: is a carboxylic acid metabolic process; is a small molecule biosynthetic process
Child terms with annotated genes: sulfur amino acid biosynthetic process (6); UDP-glucuronate biosynthetic process (1); alanine biosynthetic process (1); uroporphyrinogen III biosynthetic process (1); serine family amino acid biosynthetic process (10); aromatic amino acid biosynthetic process (1); L-ascorbic acid biosynthetic process (3); carnosine biosynthetic process (1); dicarboxylic acid biosynthetic process (9); N-acetylneuraminate biosynthetic process (1); icosanoid biosynthetic process (16); monocarboxylic acid biosynthetic process (82); proteinogenic amino acid biosynthetic process (32); non-proteinogenic amino acid biosynthetic process (5)
